# spinocerebellar ataxia 23

Organism: Homo sapiens
Source: Alliance of Genome Resources disease annotations
Evidence codes: IAGP association of genotype and phenotype

An autosomal dominnant cerebellar ataxia that is characterized by slowly progressive ataxia, dysarthria, slow saccades and hyperreflexia, has material basis in mutation in the PDYN gene.

Associated genes (1):
- PDYN (prodynorphin): implicated, IAGP

Identifier: DOID:0050973
Synonyms: PDYN-RELATED CONDITION; SCA23; spinocerebellar ataxia type 23
Parent terms: is a autosomal dominant cerebellar ataxia
